Transcription factor: ZBTB1 (zinc finger and BTB domain containing 1)
Species: Homo sapiens
Database: ChEA3 tissue library, endocrine glands
Content: genes co-expressed with the factor in samples of this tissue

Co-expressed genes (300):
ZNF12, CCSAP, NBPF14, TET1, ZKSCAN8, LTN1, ACTG1P3, HMOX1, FOXJ3, POU3F2, PPAT, DNAJC9, CASP1, CPNE8, MROH9, HOXA1, SRP54, IFI44L, PAXBP1, SNRPCP4, MARCHF1, TRIM3, NTAN1P2, E2F3, ATP5PDP4,
TICAM2, APBB1IP, ZCCHC8, RP11-814E24.3, C3orf38, HSPE1P27, RAB40A, ZBTB34, TBX19, FEM1C, UBE4A, RP11-188C12.2, ZRSR2P1, RP5-1009N12.1, SEC24B, DYNAP, TAF9B, TTC21A, ZNF451, SPDYE6, CMTR2, NCK1, RP11-382A20.1, TAS2R46, RP11-82O19.2,
GORAB, RP11-458D21.5, ZNF407, RP11-467H10.1, BNIP2, EPC2, DONSON, CTD-3018O17.6, RBM33, UHRF2, CYP2A6, SIGLEC14, VNN1, RP1-121G13.3, CTD-2370N5.3, DYRK2, UBE2Q2P6, NOTCH2NLA, RP11-392A14.9, AP000705.8, GPBAR1, VIM2P, ADGRE4P, PTH2R, SYF2P2,
ATXN7, WDR75, RP11-1319K7.1, RP11-195E2.2, CHD1, FGL1, TUT7, RBMXL2, RP11-321N4.5, SPDYE16, ABCA11P, RAB40AL, RP11-501C14.7, RP11-755J8.1, CIR1P2, UBE2V2P2, MTND1P11, RP11-439E19.6, WRN, AC015688.3, RECQL, CD200R1, GLRA2, STAG3, MTND6P7,
NUDT16L2P, RP11-466C23.5, FASTKD2, SF3B1, COX7CP1, MIA-RAB4B, OR10AE1P, GLULP3, PGAP1, SIGLEC12, SPIC, RPL7L1P9, CXCR2P1, NRF1, RP11-488L18.4, RP11-139K1.2, WDR45BP1, ARHGAP25, BANF1P4, AC069154.4, PWP2, RP11-40B20.1, HESX1, CELF1, MKLN1,
DCLRE1CP1, CYP2T1P, HPRT1, RHOXF1, LGALS9B, ZNF479, DYNLT2, RUBCNL, SPDYE2B, GPR84, CD200R1L, WBP1LP7, NBPF9, TMIGD3, REST, RIC1, TMEM167A, RP11-458I7.1, RPL35P6, BAG4, ZDHHC11, HPGDS, DIS3, SIGLEC29P, RAD18,
ABHD17B, MBNL1, ZNF655, RPL21P44, C1GALT1, TKTL1, MLLT10, HK3, RP11-136I14.3, IRF8, PRSS46P, ZNF398, BBS10, MAP3K7, NBPF26, USP36, PRELID3BP3, CTDSPL2, FCGR3A, RBM15, VN1R71P, TUBGCP3, HACL1, VEZF1, PIP5K1P2,
FMR1, TOPORS, RCOR1, RPL31P12, HIVEP2, KRTAP4-11, ABHD3, IFI16, RP11-545M17.3, C22orf42, ZFC3H1, AC074141.1, RP3-497J21.1, FABP5P3, GABRA6, AC006028.11, BAZ1A, DOK2, ARHGAP5, DPYD, AP1S2, SEPTIN7P5, RP11-364P2.2, KRT18P5, NSD2,
FOLR2, EPHA5, ATP2B1, GALNT3, SNHG28, PHB1P19, SP4, RP4-717M23.2, MMD, DCTN5, AC005017.2, PTAR1, RP11-1195F20.7, MOB1A, CASP4, PPP3CC, SLC19A2, RAP2B, EML4, PRR5L, RSU1P3, CSNK1A1, EIF2AK3, CUL2, ZNF248,
RP11-157J24.1, SEPTIN7P6, ZBTB33, PP2D1, VPS26C, PROZ, PHB1P7, NBPF19, KLHL11, MFAP3, ZNF146, CEACAM4, WI2-89927D4.1, LPXN, SPDYE2, CREG1, ST6GALNAC4P1, PPATP1, NUP205, SIGLEC9, NR3C1, ZNF124, CTDP1, HNRNPA1P31, ANKRD20A17P,
CHAC2, RP11-802O23.4, TWSG1, RPSAP51, ZBTB11, GSTP1P1, GAGE12E, RNFT1P3, HMG20A, KRT18P26, SMURF1, AGO2, ZNF808, RELT, ZNF695, HNMT, CBLL1, BET1, HMGB3P23, DOCK4, EBI3, DEF6, ZNF136, KRT8P41, QKI,
TNFAIP6, GLULP4, CDK14, OASL, WDR20, NBPF10, NPM1P17, ZCCHC2, GS1-124K5.12, AHR, NUP153, PIP4K2A, SMG1P2, RRN3, ARRDC3, NXT1, POLR3D, TNRC6A, RBM27, ZNF565, RP4-595K12.2, SMCHD1, FERMT2, BAZ1B, OFCC1
